Gene list: CAMK2G
Organism: Homo sapiens
Source: Harmonizome dataset KEA Substrates of Kinases
Set type: kinase
Association: substrate-kinase associations from low-throughput or high-throughput phosphoproteomics data
Measurement: association by data aggregation
calcium/calmodulin-dependent protein kinase II gamma. The product of this gene is one of the four subunits of an enzyme which belongs to the serine/threonine protein kinase family, and to the Ca(2+)/calmodulin-dependent protein kinase subfamily. Calcium signaling is crucial for several aspects of plasticity at glutamatergic synapses. In mammalian cells the enzyme is composed of four different chains: alpha, beta, gamma, and delta. The product of this gene is a gamma chain. Many alternatively spliced transcripts encoding different isoforms have been described but the full-length nature of all the variants has not been determined.[provided by RefSeq, Mar 2011] (NCBI Entrez Gene Database, 818)
Link: http://www.ncbi.nlm.nih.gov/gene/818

Genes (32):
- CREB1 (cAMP responsive element binding protein 1)
- KCND2 (potassium voltage-gated channel subfamily D member 2)
- GFAP (glial fibrillary acidic protein)
- TH (tyrosine hydroxylase)
- CAMK2G (calcium/calmodulin dependent protein kinase II gamma)
- GRIA1 (glutamate ionotropic receptor AMPA type subunit 1)
- BAD (BCL2 associated agonist of cell death)
- RRAD (RRAD, Ras related glycolysis inhibitor and calcium channel regulator)
- ATF1 (activating transcription factor 1)
- STAT1 (signal transducer and activator of transcription 1)
- GRIA4 (glutamate ionotropic receptor AMPA type subunit 4)
- ADCY3 (adenylate cyclase 3)
- PEA15 (proliferation and apoptosis adaptor protein 15)
- SPR (sepiapterin reductase)
- VPS72 (vacuolar protein sorting 72 homolog)
- CEBPB (CCAAT enhancer binding protein beta)
- DLG1 (discs large MAGUK scaffold protein 1)
- CREM (cAMP responsive element modulator)
- SYN1 (synapsin I)
- PPP1R14A (protein phosphatase 1 regulatory inhibitor subunit 14A)
- MYLK (myosin light chain kinase)
- HSF1 (heat shock transcription factor 1)
- RYR1 (ryanodine receptor 1)
- PLCB3 (phospholipase C beta 3)
- EGFR (epidermal growth factor receptor)
- KRT18 (keratin 18)
- QDPR (quinoid dihydropteridine reductase)
- KRT8 (keratin 8)
- ATP2A2 (ATPase sarcoplasmic/endoplasmic reticulum Ca2+ transporting 2)
- CHAT (choline O-acetyltransferase)
- CFL2 (cofilin 2)
- FLNA (filamin A)
